# abnormality of the duodenum

Organism: Homo sapiens
Source: Harmonizome dataset HPO Gene-Disease Associations
Set type: phenotype
Association: gene-phenotype associations by mapping disease genes to disease phenotypes
Measurement: association by data aggregation

An abnormality of the duodenum, i.e., the first section of the small intestine. (Human Phenotype Ontology, HP_0002246)

Genes (38):
STRA6, FANCG, CHD7, SHH, CHST14, ACTG2, RFX6, SALL1, BRIP1, FANCB, MYCN, FANCE, CEP57, FANCM, TTC7A, FOXF1, FANCD2, FANCL, ERCC4, RARB, PLG, ITGB4, FANCC, GATA1, ITGA6,
SLX4, FANCA, FBN2, RAD51C, PORCN, BRCA2, BUB1B, FANCI, PALB2, BUB1, SEMA3E, BUB3, FANCF

Link: http://compbio.charite.de/hpoweb/showterm?id=HP:0002246
